Set: ES8
Species: Homo sapiens
Database: Harmonizome dataset COSMIC Cell Line Gene CNV Profiles
Set type: cell line
Association: gene-cell line associations by copy number variation of gene across cell lines
Measurement: copy number variation by microarray

High copy number (142):
TRIM56, SERPINE1, SAP25, TFR2, ZSCAN21, PVRIG, TAF6, TSC22D4, STAG3, LRCH4, PMS2P1, AGFG2, MIR93, EPO, AP4M1, PPP1R35, GNB2, CASTOR3P, MIR106B, EPHB4, MCM7, MBLAC1, NYAP1, MUC3A, MUC3B,
POP7, FBXO24, LAMTOR4, PILRA, PILRB, ACTL6B, SLC12A9, ZAN, ZCWPW1, SPDYE3, PCOLCE, MOSPD3, ACHE, GIGYF1, MIR4658, PCOLCE-AS1, MIR25, GAL3ST4, ZNF3, GPC2, SPACDR, TRAPPC14, LDB3, CNPY4, SRRT,
MUC17, TRIP6, MEPCE, UFSP1, COPS6, MUC12, AZGP1P1, AZGP1, ZKSCAN1, TRIM4, OR2AE1, ZNF655, CPSF4, ATP5MF, ATP5MF-PTCD1, ZSCAN25, GJC3, ZKSCAN5, ZNF789, BUD31, CYP3A7, ZBED8L, CYP3A4, CYP3A7-CYP3A51P, CYP3A5,
ZNF394, PTCD1, CYP3A43, MYH16, PDAP1, TRRAP, ARPC1B, ARPC1A, TMEM130, NPTX2, MIR3609, SMURF1, BRI3, KPNA7, BAIAP2L1, MGC72080, ASNS, CDK14, OCM2, SAMD9, SAMD9L, FZD1, AKAP9, GATAD1, LRRD1,
ERVW-1, CYP51A1, MGC16142, KRIT1, LOC100506136, SEM1, ANKIB1, PEX1, RBM48, GNG11, BET1, TFPI2, HEPACAM2, FAM133B, PDK4, DYNC1I1, DLX6, ASB4, GNGT1, TAC1, PEG10, SGCE, CASD1, PON2, COL1A2,
SLC25A13, SDHAF3, MIR4652, DLX5, VPS50, PON1, DLX6-AS1, PON3, MIR489, CDK6, CALCR, MIR653, PPP1R9A, BHLHA15, LMTK2, TECPR1, MIR591

Low copy number (12):
ANKRD11, KLLN, PTEN, RD3, TRAF5, ASB13, LINC00467, STAG2, ELAVL2, IFNA8, IFNA1, IFNE
